Phenotype: vagal ganglion 1
Species: Danio rerio
Database: ZFIN single-gene phenotypes, by affected structure or process
Identifier: ZFA:0001302
Synonyms: gX1; nodose ganglion 1
Parent terms: is a vagal ganglion
Aspect: zebrafish anatomy

Genes whose perturbation gives this phenotype (3):
- sox3 (SRY-box transcription factor 3): (spatial pattern) sox3<x52/x52> (AB) ZDB-PUB-180123-4; (decreased distribution) sox3<x52/x52> (AB) ZDB-PUB-180123-4; (decreased amount) sox3<x52/x52> (AB) ZDB-PUB-180123-4
- sox32 (SRY-box transcription factor 32): (poorly differentiated) w37Tg + MO1-sox32 ZDB-PUB-140220-17
- sox2 (SRY-box transcription factor 2): (decreased amount) sox2<x50/x50> (AB) ZDB-PUB-180123-4; (decreased distribution) sox2<x50/x50> (AB) ZDB-PUB-180123-4
